PD233201
Homo sapiens, Probes & Drugs

Targets (5):
- FTL (ferritin light chain): biochemical pActivity 5.5
- KDM4E (lysine demethylase 4E): biochemical pActivity 4.75
- KMT2A (lysine methyltransferase 2A): biochemical pActivity 5.0
- L3MBTL1 (L3MBTL histone methyl-lysine binding protein 1): biochemical pActivity 6.95
- MEN1 (menin 1): biochemical pActivity 5.0
